Hnf4a (hepatocyte nuclear factor 4, alpha) (part 2 of 3)
Rattus norvegicus, TFLink, small- and large-scale evidence

Targets, continued:
Frk Map2k7 Akr7a2 Pacs2 Rbp4 Lrch4 Ddx17 Marcks Inhca H2ac21 Mars1 Ercc3 Ndufb6 Aars1 Polr1f Carm1 F13b Lsm2 Atp6v1g1 Mrpl13 Hells Miga2 Cfb Hspa14 Abcb6
Akr7a3 Xpo5 Herc2 Pnisr Anks1a Hoatz Gtf2b Rbbp4 Isoc2b Smg7 Atoh8 Pdlim4 Med11 Rer1 Asb3 Zc2hc1a Abcg3l1 Ints8 Vwce Gdi2 Ikzf3 Mgat4b Igsf9b Rom1 Impact
Tceal8 Tmem98 Washc5 Snrpc Siral2 Sumo1 Ap4b1 Cnpy2 Kctd11 Peli3 Ca14 Rgs19 Grk5 Trim37 Hsdl2 Pigt Prorsd1 Arfgap1 Chaf1a Hnrnpul2 Ddb2 Cdc37 Atg12 Amn Tex22
Ssrp1 Ankrd9 Lamtor4 Depdc1b Bnip3l Plxna3 Wdfy2 Haus5 Usp9x Ift56 Ccny Csad Ube2ql1 Lrrc8a Tomm5 Apoc3 Xab2 Bmp7 Mcfd2 Pfkfb1 Kctd2 Mlf1 Gfap Fhad1 Whrn
Ufd1 Cep19 Ddx27 Papolg Fyco1 Btrc Cldn23 Gtpbp3 Cttnbp2nl Fbxo46 Tmbim4 Prxl2b Dusp1 Tmem14c Il2rb Ndufb4 Otulin Hadha Far1 Pdcl3 Acnat2 Map3k9 Sap30 Btaf1 Dhrs1
E2f7 Klhl8 Rnf183 Degs1 Chpf Zic4 Tm9sf4 Six5 Gls2 Cyb5r3 Hspa1b Ctsd Mlh3 Pkd1l1 Srbd1 Zbtb7b Haus4 Sik2 Stk11 Rragd Ccdc38 Pex14 Mtx3 Hint3 Ugt2b37
Klhdc2 Rpl19 Dgkz C10h1orf35 Arl13b Ctnnbl1 Slc25a14 Tmigd1 Zbtb24 Psma4 Otud3 Stpg2 Lsm11 RT1-Ba Neil2 Mrpl44 Nab2 Gale Bloc1s6 Rheb Iws1 Abraxas1 Nutf2 Slc25a19 Aspscr1
Disp1 Pcgf3 Slc11a2 Lsm5 Hnrnpm Vps16 Dctn4 Slf2 C2h1orf52 Hsd17b10 Tram2 Azin2 Auh Klhdc1 Nrxn2 Il17rb Polr2j Pzp2 Elavl2 Klrk1 Gpcpd1 Hdip1 Patz1 St3gal3 Gnl3l
Zfp24 Tatdn2 Mrpl35 Cyb5d2 Fn1 Mib2 Lzic Gpc6 Bmal1 Irf2bp1 Nr1d2 Top3b Trmo Cpeb1 Ephb2 Tspan17 Ess2 Lamc1 Slc49a4 Alkbh1 Ssuh2 Slc49a3 Morf4l1 Tyk2 Chchd1
Rhobtb1 Mturn Lrig2 Atp5mg Senp7 Dlx1 Zdhhc13 Htatip2 Orc2 Cpne9 Chtop Jrk Carhsp1 Pms1 Papss1 Metap2 Gpr107 Cul5 Snx22 Foxe1 Jup Actn1 Dnase2b Trnau1ap Stap2
Dtymk Snx25 Cops7a Hras Pbld1 Cfap52 Rps15a Foxd2 Smtnl2 Adam15 Trmt1 Slc39a14 Sos1 Got2 Eml6 Aifm1 Xpo6 Slc35b1 Tm2d3 Sox9 Eed Rcn2 Schip1 Tor1aip1 Erlin2
Acadl Ehmt2 Arhgef17 Nf2 Mep1b Albfm1 Rps12l4 Igfbp1 Ppp1r14d Slc22a25 Amph Cntrob Ywhaz Irgm Slc4a2 Frs2 Nr4a1 Parp12 Slc6a21 Relb Kdm6a Fam120b Dhx32 Erich1 Vti1a
Cndp1 Triobp Coa7 Lrguk Spag9 Mtmr9 Apoc4 Gpi Commd7 Irak4 Rab3c Slc2a5 Hcar2 Pus7 Ncln Dync2i1 C3h11orf91 Acvr2b Tgfb2 Dhx9 Krtap2-4l1 Ripk1 H2ac18 Mllt6 Zfp672
Prkdc Tmem209 Slc25a20 Srp54a Ncs1 Rbm48 Lrrc32 Acad10 Rnh1 Ets2 Trim3 Smim10l1 Rabl3 Zpr1 Rttn Tinf2 Zng1a Kmt5c Phb2 LOC103691092 Commd6 Tmem218 Ltv1 Pradc1 Mat1a
Pfn1 Synj2bp Dmrt3 Rabep2 Ddx5 Tomm34 Eef1akmt1 Rptor Mef2a Rgl1 Rassf2 Rnase4 Paqr3 Mlf2 Dnaaf5 Adarb1 Slco2b1 Ypel5 Saxo6 Zfp335 Nlrc4 Nup88 C19h16orf46 Ufl1 Phldb3
Lrrc45 Entpd7 Rdh16 Sumf2 Sptan1 Rtl6 Gba2 Tlcd1 Cd2bp2 RT1-A1 Sub1 Hdac4 Creb3 Cnp Slc39a10 Anapc5 Cnot8 Akirin1 Adgrg6 Srsf2 Isg20l2 Slc31a1 Aldh1l2 Slc35d1 Zfp691
Ppm1e Pafah2 Fhip1b Rere Cdkl1 Prodh2 Polr3d Taf13 Sypl2 Cldn3 Ankmy2 Tstd3 Ankrd13a Prg4 Gpd1l Pdss1 Sec1 Acad9 Prdm1 Tmem186 Yes1 Timmdc1 Rnf39 Farsa Ap2s1
Ptpn3 Cbarp Inka1 Cyp2c22 Fetub Ascc3 Bst1 Uap1l1 Rbbp8 Mbtps1 Lamtor2 Ufsp1 Matr3 Pdgfc Hip1 Cox14 Tpm4 Susd5 Hax1 Klhl22 Fat1 Abcg2 Robo3 Mdn1 Gdpd1
Hyi Elof1 Rab36 Rnf44 Ndst1 Lsm10 Cstf3 Akr1c12 Mogat2 Pds5b Casc3 Sipa1l3 Ccdc34 Ccsap Dcaf5 Dusp6 Cfap126 Mgrn1 Il6r Lamp1 Rnf144a Zbtb2 Rwdd4 Lrrk2 Coq8b
Rab1a Mrpl41 Zfp667 Agmo Vps45 Rarb Kctd20 Ephb4 Ccnf Vdac3 Adcy10 Cep44 Tada3 Trabd2b Rhod Septin10 Caps2 2510039O18Rikl Prpf3 Frat2 Zfpl1 Ddhd1 Nr1h4 Trappc4 Rad50
Tex14 Ddx56 Ska2 Aldh2 Pank2 Eapp C8a Fbxo10 Tmem250 Spire1 Slc35a3 Tom1l2 Sall4 Nup50 Rassf3 Helz2 Bcl2l11 Tbl2 Isy1 Nup133 Mcm8 Mrpl45 Rabggtb Tbca Ppif
Zfp956 Rnf125 Stat4 Ddhd2 Nemp2 Podxl Adra1a Eef1a1 Ndufa8 Uck2 Acss2 Cyp2j10 Mei1 Cables1 Acd Anxa4 Tbx3 Ldhd Lmx1a Nuak2 C11h22orf39 Uap1 Bsn Glul Prdm15
Rsrp1 Trmt13 Taf2 Ncor1 Txndc5 Wasl Cnot7 Usp25 Asphd1 Ccdc127 Rad51ap1 Fah Eomes LOC100363782 Nap1l3 Pigy Cct3 Lbp Arhgap1 Chrnb2 Nadk Cstf1 Cfap410 Il10rb Tcf12
Eif3d Ankrd50 Clhc1 Dgat1 Cdadc1 Rpp38 Acaa2 Cd59b Exosc8 Cirbp Smc2 Npepl1 Rnf149 Brix1 C13h2orf76 Cox5b Hbegf Stx2 Nol6 Rdm1 S100a16 Wrap73 Slc13a3 Coa4 Sdhb
Lgals8 Wnt9b Atp6v1b2 Rpap3 Efhd2 Rpl10 Rps27l Tmem87a Gapdh Lcor Slf1 Mettl18 Ndufc2 Pskh1 Rnf214 Ssh3 Ro60 Pik3r2 R3hcc1l Usp45 Psmd3 Atp6v1h Guca2b Nup37 Tmem245
Pdzd11 Trib1 Ybey Lig4 Tmem25 Fut8 Eloc Parpbp Trip4 Fxn Ech1 Osbpl6 Man2b1 Cc2d1b Zbtb7c Trmt11 Napsa Syn1 Zfp455l1 Dmxl1 Psip1 Ttc8 Mcmbp Hdac2 Msh3
Secisbp2l Lyset Slc39a7 Zcchc9 Phospho1 Atosb Ptpn12 Rab13 Zfyve21 Slc39a3 Arih2 Cenpv Anp32e Rhog Hlx Cant1 Jtb Pank3 Apom Erh Fads3 Ndufa3 L2hgdh Exoc8 Atp5mc2
Galk1 Pds5a Klc1 Vps26b NEWGENE_1311937 Mrpl57 Zbtb37 Fam174c Snx29 Nprl2 Ripk4 Cage1 Lsg1 Tor2a Zup1 Inpp5f Polr3k Tlr3 Mrps14 Wars1 Gtf2i Asb6 Mapre1 Opa1 Gng3
Slc35a5 Lrrc52 Gckr Eloa Heg1 Fosl1 Pa2g4 Abcc3 Gskip Rnf126 Ino80e Dmgdh Pcyt2 Coro1c Sirt4 Exd1 Cryzl1 Yrdc Tmed1 Tent5b Larp1b Sh2b1 Rassf10 Mrps18c Ankrd29
Atxn7l2 Alg2 Ubap2l Ap2a1 Zfp219 Tmbim1 Kcng3 Rp2 Plekha7 Rab11fip1 Rpl39 Nsd3 Fermt2 Alox12 Ap1b1 Eif4e3 Kpna6 Timeless Dock1 Sec24c Esyt3 Cyp2r1 Rilp Strada Actmap
Clta Arl10 Itpripl1 Acot11 Slc10a1 Hsp90b1 Psmc3ip Cops2 Prc1 Dpf2 Golga1 Tmem86b Pgam5 C3 Stip1 Zbtb21 Arid5a Npy4r Rpf2 Tmem150a Dnajb2 Dtd2 Nceh1 Sgk1 Cxxc4
Vmac Trappc13 Nop58 Pdia4 Pcmtd2 Rcan2 Sf3b4 Mocs3 Btbd6 Shtn1 Pde12 Rdh11 Tcp1 Cat Supt5h Nfatc1 Akap10 Kdm4b Herc4 Gart Cnnm2 Eif4a3 Stx4 H2afx Rpl36a
Commd9 Procr S100pbp Kpna4 P4ha2 Zc4h2 Bhlhe40 Ddx1 Rnf7 H4c2 H2ac12 Stx12 Ca5b Marchf6 Cebpa Zfat Dcdc2a Uqcrq Pgp Ano10 Clip2 Slc38a10 Abca7 Map3k10 Wdsub1
St6galnac3 Gclc Snx18 Pde2a Psmc5 St3gal5 Fastk Mef2b Hars1 Utp14a Cdk11b Qki Rnasek Mknk2 Zfp94 Eif3m Cltc Slc33a1 Ung Ubac2 Ajuba Gatb Ccdc87 Lsm6 Pik3r1
Dscc1 Trim8 Wdr19 Gorab Capn7 Dera Lsm14b Rnf122 Urad Gen1 Marchf8 Pex11a Nrdc Mx2 Proser1 H3f3b Or5ac21 Gsr Rmdn1 Pbk Nupr2 Acp5 Wsb1 Prelid1 Rraga
Lin7c Ptov1 Sox17 Pcca Dhrs7b Fbp1 Cenpl Erich6 Maip1 Lrrc27 Ubxn11 Mad2l1 Arl6ip1 Fbxl17l1 Slc16a4 Fgf9 Alkbh3 Bnip3 Pars2 Ywhah Pcyox1l Plau Pigc Tax1bp1 Ntn3
Bnc2 Snrpe Stk40 Mrps5 Cab39 Mcmdc2 Eef1e1 Arhgap20 Uox Nek2l1 Prdx3 Lrp1 Ccdc82 Rab5b Scarb2 Stk32c Tgs1 Mrpl11 Cyp24a1 Misp3 Uqcrh Spsb1 Dpp8 Necap2 Mccc1
Mrpl14 Dtx3 Sh3d19 Rab20 Ftsj3 Acadm Dorip1 Nampt Ptprk Ccnt2 Tmtc3 Map4k4 Nubp2 Atraid Nln Bnip2 Mcm10 Myl12a Dcbld1 Tp53i13 Terf2 Pacsin2 Mapk8 Ppih Dnajc19
Mrps27 Slc25a1 Letm1 Stxbp1 Spred1 Rnf168 Slc38a1 Khdc4 Wrn Twf1 Mob3a Edem3 Canx Pim1 Xpo4 Pycr2 Mta3 Ywhaq Kifap3 Babam1 Trim7 Acsm3 Paxbp1 Piga Prrt1
Mpv17l2 Ext1 Uqcc2 Cyp2b1 Rrbp1 Tubgcp3 Ccs Serpina4 Tspan15 Kncn Serinc3 Pola2 Smarce1 Hebp1 Rad1 Mrs2 Gstm1 Kat14 Smim7 Ahsa1 Pomt2 Smarcc2 Ly6e Tsga10 Foxo6
Fbxo30 Pml Zc3h6 Mansc1 Usp43 Lgals3 C8h3orf18 Cby1 Snx2 Kcna3 Dhtkd1 Yars2 Prkra Sf1 Dbnl Id4 Cyp4f5 Casr Jade1 Rita1 B9d2 Klrg2 Otub1 Mrpl37 Prdm9
Tmem79 Prdx2 Mrpl48 Hpcal1 Zzef1 Cetn2 Vma12 Ubl3 Arl14 Leng8 Sh3bp5l Gpat3 Supt20h Srp9 Aldh9a1 Ltn1 Nup85 Tada2a Upf3b Fggy Hnrnpc Psmd1 Stk10 Lonp1 Slc39a6
Apex2 Atg3 Gpc4 Fam13b Prim1 Hdgf B3galnt1 Tmbim6 Ankrd39 Mfsd1 Snx16 Morn1 Gpatch2l Dph5 Apob Nudt8 Ipo9 Dpt Tpm1 Ppp6c Rab24 Enc1 Htatsf1 Scoc Large1
Cep135 Ahnak Hspb6 Socs4 Foxm1 Sun3 Sult1c3 Hnrnpl Pinx1 Frmd8 Ppp2r2a Wdr90 Eml2 Rbms2 Myo1c Ndufb5 Ppfibp1 Dld Mrps17 Ikbip Zfp503 Cbln1 Cry1 Tm9sf2 Nars1
Ier3 Unk Umod Cc2d1a Rabggta Calr3 Ca7 Ltbp2 Fitm2 Rnf5 Alg1 F8 Tmem177 Antxr2 Tsnaxip1 Rtel1 Spata33 Sf3a3 Homer1 Kif13a Cyb5r4 Nop56 Actn4 Coro2b Gcc1
Prelid3b Bmpr2 Tmem126a Snw1 Mrps6 Suv39h2 Dnal4 Hjurp Trip11 Ino80c Rce1 Palm Tbc1d10b Cdr2l Tstd2 Sipa1l2 Abcg8 Ice2 Slc3a1 Pdia6 Mtfp1 Naa15 Leng9 Xdh Actr6
Klf5 Kcnab3 Hpf1 Pin4 Tmem44 Dhdds Sack1d Rdh14 Gtf2e1 Tanc1 Fgd3 Trmt2a Nol12 Fntb Alg12 Hirip3 Acp2 Epha7 Capza1 Cyp4f6 Kctd5 Arr3 Ift38 Aar2 Polq
Pde7a Ubxn1 Dnajb14 Megf8 Ctns Churc1 Dock9 Asah1 Gtf3c6 Eef2k Glod5 Prps1l3 Tubb4b Zbtb49 Fam107b Wdr47 Ntrk1 Polh Stim1 Ndc80 Mbd1 Rbm28 Prdm2 Slc43a2 Decr2
Lrrc75b Ccdc181 Fancd2os Hspb8 Ints5 Dlst C4h2orf68 Kdm4c Nans Fas Parp3 Osbpl11 Coro1b Txlng Casq1 Utp3 Eif4a2 Fkbp15 Ccno Stag3 Pik3c2a Hmgcr Nhlrc3 Bola2 Cwc15
Acss3 Fmo1 Gbf1 Atp5f1e Rpl5 Zdhhc17 Snrnp27 Tango6 Suds3 Wdpcp Emc2 Aatf Tbx20 Aarsd1 Psmd5 Tars3 Mtmr10 Arhgef7 Med20 Cenpe Casp9 Dhx35 Mbl1 Spry1 Clrn3
Gfra3 Cdc26 Dnajc3 Dtl Rpl27a Uba6 Perp Paics Pygb Cyp2c6 Sfmbt1 Clec16a Slc16a6 Pax6 Ric1 Anks3 Nipa2 Hspb2 RGD1559600 Cherp Il13ra1-ps1 Irf9 Cd2ap Psme2 Mettl16
Dhrs7l1 B4galt6 Nphp3 Rap2b Mertk Ngfr Slc30a1 Galnt10 Tbc1d16 Slc38a4 Slc25a15 Ccnk Bloc1s1 Psma7 Dnajc4 Dhfr Grem2 Soat2 Aunip Actn3 P3h4 Tubg1 Mettl6 Pdpk1 Ankrd13c
Tmub2 Abhd12 Kctd3 Ssu72 Nmrk1 Tinag Afdn Dmrt1 Zfp148 Pfkfb4 Naa25 Rasal2 Zcchc2 Uqcrfs1 Dock8 Pdzd7 RT1-CE7 Hipk3 Bcar3 Srsf3 Rhot1 Lrrc63 Psmc4 Cmtm8 Prss35
Extl2 Kcnip1 Itfg2 Oard1 Ambra1 Rassf4 Emx1 Vps37d Rps6kb1 Grk6 Lratd2 Hspbp1 Sf3a1 Arfip1 Nop16 Spink8 Ogdh Zscan26 Sik1 Cyp2w1 Slc5a5 Cd274 Inhbe Sptssa Cbx5
Ppp2r5c Hebp2 Acsf2 Tmem38a Rpl7l1 Smim14 Lage3 Mtrfr Phyhipl Hsd17b13 Ctcf Psmg2 Ddx3 Nodal Flnb Bola3 Plin2 C5h1orf122 Tfam Tab1 Jmjd8 Sp9 Polr2d Fam174a Ripor1
Actl6b Il3ra Birc3 Lemd3 Tctn2 Rcbtb2 Fcf1 Cyp2b3 Rexo5 Abcb1b Nudt13 Ppp4r4 Ercc6 Rai14 Eif1a Ctnna2 Asgr1 Lrrc61 Tctn1 Mettl21a Arf3 Prelid2 Scyl2 Icam1 Uprt
Plekha3 Capzb Orm1 Mrps25 Ufm1 Ptprf Tsen2 Xkr6 Gsta4 Pfdn6 Zmat1 Pnpla8 Atad3a Pes1 Rbm19 Igf1 Etv3 Sar1a Lyn Creb5 Emc8 Agap3 Zftraf1 Arhgap11a Slc52a2
Gsk3b Zmynd19 Ctbp1 Pot1 Bid Igf2bp3 Calm1 Pgk1 Ampd2 Tbc1d13 Herc3 Msh5 Ranbp9 Gatad2a Cfi Phtf2 Arhgap10 Scfd1 Lsm12 Psen1 Tmem263 Pear1 Cebpz Elmod3 Kif3a
Furin Alb Rpusd4 Ddx28 Ttf1 Gfus Otud5 Fxyd2 Pmm1 Ggct Ehd4 Cdca5 Cckbr Tle6 Mvb12b Ing4 Foxl2 Skic8 Mprip Zfp764 Fam98a Cask Slc7a10 Mrpl15 Ctsc
Dll1 Nudcd3 Fga Nomo1 Psap Ap1s2 Glyat Smox Srek1 Hdhd5 Enox2 Ogfrl1 Phldb2 Anxa13 Rasl12 Baz1b Tmem51 Vps36 Zscan12 Slc22a22 Cox18 Noc2l Ptges3l Kdm8 Nectin3
Saxo2 Syngr1 Setd6 Trim59 Coa6 Ctps1 Tomm40 Sertad3 Atg2a Nrip1 Cdc5l Nqo2 Gyg1 Bcl7b Spata24 Hps1 Slc8b1 Eif6 Arid4a Poglut3 Chdh Sema6d Dgkg Abat Inafm1
Selenok Sft2d1 Sympk Ywhab Prkar2a Cln8 Tmem268 Hnrnph1 Tmem164 Cfap161 Gpc2 Gchfr Ccm2 Rasgrp2 Cars2 Rnpc3 Ints7 Cactin Snrpd3 Uros Mrps15 Mgmt Zfp951 Pyurf Abhd4
Pkd2 Zrsr2-ps1 Twist1 Ankrd33b Bod1 Gtf3c2 Ghr Them7 Farp2 Cdc34 Zbtb26 Adh6 Calm2 Pex2 Skp2 Dgka Nsmce4a Wdr53 Nasp Golph3 Adh1c G0s2 Dcun1d4 Mtmr2 Crem
Stat6 Ak4 Pclo Cd320 Exoc5 C10h5orf15 Cyp7a1 Cyp2c13 Actr2 Serpina3c Tmem176b Fbxw9 Vcl Fbxw7 Pi4ka Mafa Cutc Dedd2 Sdccag8 Selenoi Lamtor3 U2af1l4 Trim26 Eme2 P4hb
Sertad1 Glyr1 Gemin6 Kcnb1 Mt3 Pcdhgb7 Zmat2 Gulo Wdr91 Rbm45 Psmg4 Wwtr1 Ppib Orc5 Gdap2 Tmem68 Phkg2 Spint1 Nudt15 Agpat4 Pnpt1 Rab5if Gclm Emc4 Nudt16l1
Ldb1 Prr13 Safb2 Anapc13 Loxl3 Kcnab2 Zscan21 Opn3 Cops3 Zfp644 Tmem169 Ythdc1 Steap4 Mrpl55 Gja3 Triqk Gmppa Acvr2a Tfap4 Flcn Snrpa Vamp4 Arl8b Psme3ip1 Ccdc68
Ldaf1 Tle4 B4galt5 Notch1 Cdc6 Dnajb1 Edrf1 Pten Ppfia1 Mapk10 Ehd3 Dsc2 Sdhd Slc20a1 Pgm3 Aldh3b1 Mcc Glyctk Tyms Mat2b Senp8 Drosha Arsa Atp6v1f Vcp
Cep104 Inava Slc2a12 Prkab1 Loxl4 Xrcc6 Coq2 Zfp133 Usp54 Blm Ccnyl1 Mpp2 Zfp397 Apmap Lrrc47 Gpnmb Sil1 Zfp597 Ptgfr Dach1 Gipc2 Enpp2 Tmem43 Usp1 Slc68a1
Timm22 Gltpd2 Tdrkh Kxd1 Dus1l Gnptab Ep300 Cdk12 Gid8 Magoh Pik3ap1 Laptm4b Ccdc112 Ctnnbip1 Vkorc1 Ints10 Slc22a30 Mia2 Tomm7 C12h12orf76 Zfp41 Pdgfra Iqgap1 Sdr9c7 Cep15
Pnkp Kdm5c Serbp1 Gxylt1 Arfgap2 Tprn Ssb Trappc5 Plagl2 Mtpap Mkks Ddx54 Arih1 Cdc40 Tsr1 Irx3 Aqp8 Jagn1 Arap2 Pecr Mb21d2 Timm23-ps8 Ppara Foxc1 Traf5
Ppp1r37 Cybc1 Ahrr Borcs6 Dbn1 Ddah2 Ppid Raver1 Cdipt Prpf4b Alpl Krcc1 Tasor Prima1 Sult1a1 Dcaf4 Dennd5a Syt17 C13h1orf226 Epha2 Msantd5 Wfikkn1 Flacc1 Khk Ndufs5
Adra1d Ankrd40 Rnf166 Hykk Ifngr1 Azi2 Tfb1m Oser1 Rasa1 Rrp12 Kynu Ccdc191 Dohh Lrp2 Eogt Ddx41 Senp3 Dnaja1 Cpt2 Msx1 Rimkla Efcab14 Vmp1 Cog3 Kif16b
Safb Thumpd3 Or51a39 Trak2 Tiprl Comt Unc5b Rbm10 Magi3 Rbm17 Pon3 Fzd6 Ppp6r1 Zyg11a Tut1 Aloxe3 Zfp324 Slc12a4 H2az1 Dcst1 Erf Cldn20 Adck5 Coq3 Pno1
Reep6 Clk1 Sdf4 Ltbr Snx11 Cep63 Kcnj4 Sowahd Wnk2 Wdr1 Bmyc Mpnd Mcoln1 Zfp455 Mmp14 Txnl4a Sema3g Map7d1 Tmem223 LOC103691261 Cpsf6 Lrpap1 Fbxo7 Ndufv3 Ahcy
Zfp507 Usp19 Dync1i2 Nkx6-1 Itgb4 Plscr1 Rab3gap2 Gabpb1 Prkrip1 B2m Rad9b Bcl2l2 Znf768 Top3a Ppil6 Mfsd6 Vps13d Cyb5d1 Dek Ctsl Tpmt Surf4 Tnik Ankzf1 Rassf7
Cdca2 Rps6ka2 Mysm1 Arhgap5 Rasl11b Cped1 Palm3 Hmgn5 Rnf169 Slc6a12 Efr3a Srrm1 Nrp2 Cyp17a1 Mapkbp1 Nubpl Trim14 Epha1 Iftap Zfp90 Szrd1 Psmc1 Myl6 Sp2 Mxd1
Sh3gl2 Acadsb Elmo3 Smim1 Lrch1 Cilp2 Ovol1 Nfkbil1 Itga6 Vtn Gprc5c Pianp Tmem65 Atp7b Hhex Zbtb25 Trib3 Ireb2 Egr2 Sesn1 Eri1 Nipsnap2 Taf6 Pofut3 Slc41a1
Usp49 Scamp4 Eif4ebp1 Slc60a1 Ddx20 Pglyrp2 Arl6ip4 Kif2c Fibp Klf11 Etfa Nt5c Gnb1l Ube2g2 Eid2b Epn1 Camta1 Snx1 Sec31b Tgfbr3 Entrep3 Topbp1 Ccna2 Rhbdf2 Ttc39d
Zfp346 Psma5 Glod4 Nup58 Nmnat1 Uba3 Faap24 Abcf1 Slc5a6 Pex11b Gabbr1 Aagab Skap2 Tm9sf3 Sucla2 Mak Serpina7 Pdlim1 Copb1 Tmem248 Necap1 Dennd10 Slc22a2 Acbd6 Taf5
Blvrb Stam Ahcyl2 Mrpl16 Pfkm Dvl1 Atp11a Ulk1 Cyp26a1 Unc5cl Apobec1 Ighmbp2 Wdcp Fam219a Smpdl3a Tmem220 Hs6st1 Fkbp10 Malsu1 Haus6 Qrich1 Gtf3c5 Rnf128 Tsr3 Slc44a4
Bcl3 Hpgd Snrpd2 Fam20c Gpkow Fbxo31 Slc35a4 Sart3 Prr5 Ttc19 Gbp5 Agps Fbl Lrrc24 Ralgps1 Rps6kc1 Snrpg Gcn1 Phb1 Ube2v1l1 Rnf186 Casp7 Zbtb8a R3hdm4 Kat2a
Hook2 Cd81 Tor1b Tmem243 Krtcap3 Itgb1bp1 Dnase2 Ttc13 Acvr1 Ell2 Ctdsp1 Enkur Srsf4 Thap11 Cnppd1 Pgbd5 Bnip1 Efemp2 Jpt1 Bola1 Zdhhc2 Pygo2 Stat1 Mdc1 Rcan1
Msrb1 Dnai7 Slc39a9 Ubc Brd8 Id1 Sar1b Wdr72 Mbd6 Rbks Ptpn13 Tdh Cr1l Ubl7 Zbed3 Hnrnpa3 Tanc2 Snrpf Pkm Mrpl20 Ccdc93 Man1c1 Alkbh7 Sirt3 Ddx18
E2f3 Tsacc Cers2 Napa Agbl5 Nfx1 Ccz1 Usf1 Stub1 Txndc9 Arid1a Htra2 Fasn Ikzf5 Hexa Hagh Elovl1 Acat2l1 Akain1 Slc16a7 Mfsd8 Arrb2 Tmem143 Lrrfip2 Optn
Asgr2 Slc35e2b Sf3a2 Fdft1 Pip4k2c Ip6k3 Akip1 Cd302 Gpsm1 Ift43 Cdk2 Chac1 Rpl3 Mrpl50 Spred2 Txlna Gpatch2 Gm2a Utp6 Acss1 Actl6a Usp15 Tmed10 Sall1 Tpp1
Sugt1 Nkd2 Klhl31 Cnih1 Rbfox2 Acot12 Gtpbp2 Mmachc Slc10a7 Rtcb Isl2 Mlycd Alg13 Armcx3 Mterf4 Plk1 Spdya Vangl1 Mrm3 Grpel1 Zfp292 Tmem63a Nlgn2 Supt6h Slc25a40
Wnt10b Zfp706 Pik3r5 Trim33 Zfp296 Baat Jag1 Capn5 Mrps12 Scn1a Kctd15 Fam234b Etnppl Rpl30 Herpud2 Zfp174 Pnpla1 Macir Armh1 Engase E2f5 Selenom Hsf4 Mpc2 Bag6
Cdc42ep2 Fbh1 Caprin1 Rbsn Nvl Jun Dck Nars2 Mkx Ttc32 Pdp2 Dad1 Dnmbp Crebl2 Cdkn2a Ern1 Dema1 Cacnb2 Usp7 Atp5mc1 Qsox2 Hacl1 Sdf2l1 Smarca5 Gpt2
Wdr41 Ola1 Park7 Kif13b Nbas Fbxl13 Polr2f Plgrkt Nup62 Cycs Ube3c Tbc1d31 Eci2 Telo2 Lipt1 Tmem97 Lxn S1pr3 Gamt Cdip1 Jkamp Smarca2 Dazap2 Rab35 Med14
Med31 Med12l Rps16 H1f4 Fip1l1 Nox4 Mbip Snrnp25 Zwilch Epm2a Sat1 Ppm1f Dhrs7 Nipal1 Prmt3 Btf3l4 Tsen15 Mad1l1 Rpn2 Tdo2 F2rl1 Ankh Gpn3 Mark3 Fam111a
Grn Pax9 Aacs Ndufv1 Fahd1 Agl Zbtb10 Micu1 Dbt Tomm6 Mdh2 Meis2 Ranbp2 Arrdc3 Pura Vhl Slk Brca1 Il17c Ppme1 Cibar1 C3h9orf78 Dnajc24 Spata2L Ncald
Dapk2 Cdkl2 Rem2 Rassf1 Arc Zfyve1 Stoml2 Kctd6 Zkscan1 Tox4 Mpv17l Acsl5 Dock6 Rpp30 Ak3 Edem2 Slc33a2 Zdhhc14 Rassf8 Actr1a Foxc2 Mtrf1 Ap3m1 Hif1an Plekhh3
Fkbp4 Fut1 Mtm1 Setd5 Eif2b5 Cyp1b1 Acot5 Gopc Zbtb44 Tet2 Gstt1 Cygb Dusp5 Atp6v1d Impa1 Pitpnb Dhx36 Carmil3 Tbc1d4 Ndufa10 Btg3 Etnk2 Sgk2 Cyp20a1 Trex1
Oas1b Glmn Laptm4a Aadat Ift27 Mycn Josd2 Phf14 Dvl2 Megf9 Rnmt Impa2 Vps25 Slc25a35 Gata5 Tada2b Srd5a1 Aga Fem1a Rps18 Ilf3 Lpar2 Sema4b Sowahb Aimp1
Nsl1 Rpp40 Kdelr2 Osbpl8 Pon1 Arpc1a Secisbp2 Hspa9 H2bc27 Ttr Polr2e Dock5 Eif3a Otud6b U2af1 Rabgap1 Golga4 Tmem72 Pi4kb Camk2n1 Mocs1 Eif2ak4 Slc66a3 Traf3 Zbtb45
Il17rd Dhx33 Myd88 Pan3 Zfp212 Lrpprc Osgepl1 Abi1 Nxf1 Cdk20 Sox7 1700012B07Rikl Pierce2 Zbtb8os Vapb Nck2 Ccdc138 Ccn2 Trappc6b Eif2ak2 Sat2 Cfap298 Slc27a4 Mfsd11 Bud13
Wls Cav2 Itih4 Sec23b Eif2s1 Zswim7 Hcst Yaf2 Tfr2 Zfp322a Ep400 Mapkapk3 Nlk Nrp1 Nr4a2 Bmf Pdcd10 Ankrd55 C5h9orf43 Septin7 Cdc14a Taok2 Atp6v0c Ciroz Zcchc17
Fkbp2 Ctbp2 Smoc1 Zfp839 Rfx5 Klhl17 Pnn Ddx51 Nolc1 Polr1c Ensa Dut Sltm Scyl3 Adnp2 Polr2g Smarcal1 Slc35b4 Agmat Ndc1 Timm29 Card10 Lmna Pllp Eftud2
Calm3 Tmed3 Sh2d4a Ctsb Ntsr2 Tbrg1 Stom Rwdd2b Ptrh2 Map3k11 Fbp2 Dlx6 Slc23a1 Lims2 Urm1 Slc35d2 Mrnip Naf1 Ces1f Tcf4 L3hypdh Eif2b3 Ankrd2 Cyp2s1-ps1 Rad21
Tsku Slc35c1 Frs3 Abca9 Abcg5 Med1 Uvrag Cdca7l Soat1 Ttc21a Nfkbia Vps11 Ociad1 Ces2c Dnaja3 Pink1 Usp6nl Prpf4 Rasgrp3 Pdp1 Amt Olfml1 Ilrun Basp1 Polr2k
Phf13 Mast3 Cxhxorf38 Nadsyn1 Ski Sim1 Smim22 Fam193a Ndufaf4 Cdh2 Msantd4 Rab40b Rnf182 G6pd Tmem174 Nr0b2 Snrnp70 Ucp2 Tm9sf1 Dbi Irgq Wipf3 Faul1 Nip7 Yeats2
Zfp410 Fbxo9 Psme3 Edem1 Dhcr7 Hspbap1 Zfp93 Atp7a Ercc4 Or52w1 Caap1 Prpsap2 Pramef8 Lyrm4 Sars1 Atad2 Ldah Creg1 Prr12 Slain2 Ss18l2 Gstm2 Phf1 Glyatl2 Spast
Cx3cl1 Ccdc91 Ssna1 Ciart Cdk2ap1 Pxn Col18a1 Reln Orc6 Evpl Pdxkl1 Drc8 Tead2 Enpp1 Abhd14b Sema3c Kif3b Snai2 Zbtb22 Rps27 Ube2m Tmem259 Gpn2 Hfe Abcb1a
Papola Zfp428 Csrnp3 Tmem50a Eva1b Aph1a Oxld1 Lpcat1 Gemin4 Heatr4 Nle1 Slc6a17 Igfbp4 Slc35e4 Nkx2-1 Uaca Dctn5 Ubtd2 Polb Cish RGD1560723 Tmem198b Eml5 Pctp Akt1s1
Itih2 Agxt Aip Ide Mims1 Ciao3 Sft2d2 Mob3b Bod1l1 Ywhae Gucy1a2 Pcsk9 Acsf3 Kiaa1614 Lama5 Gmps Cyp3a18 Mis18a Vars2 Pde11a Bap1 Fnbp1l Tmem183a Ndufab1 Ccni
Thoc7 Cyb561d1 Flad1 Ubl4a Nelfcd Rad54l Pnpla7 Gla Atp6v0e2 Tmem101 Ormdl2 Dmrta2 C9h2orf69 Cfap70 Osgin1 Apool Klhl15 Dydc1 Tstd1 Tcea3 Fbxo43 Ift25 Atp1a1 Pabpc4 Hapstr1
C1galt1c1 Nuf2 Hmg20b Rpl11 Aasdhppt Clmb Smc5 Ncapg Lrwd1 Clcn6 Fkbp1a Atxn7 Glcci1 Nr1d1 Septin8 Spc24 Mrrf Cse1l Rft1 Wdr43 Psmg1 Metap1d Dnm1l Fhod1 Esyt2
Yipf2 Abhd17c Wdr13 Slc18b1 Gemin5 Psmd14 Rps3a Pwp1 Sirpa P2rx4 Taf4b Mapk9 Gtf2a2 Ints2 Tff3 Snrpb2 Psmd7 Uba52 Mrpl39 Siah2 Cmtm6 Ebf1 Ap5s1 Ptpn9 Pcbp3
Ftcd Dipk1a Dnmt1 Trim15 Nat8f3 Lpcat4 Nherf4 Slc12a9 Sned1 Pfn3 Fbxo21 Mtif3 Fuca2 Cop1 Sod2 Ubp1 Neu2 Angptl1 Tspan13 Dock3 Clybl Nnt Mtus1 Nme2 Atm
Rabif Alyref Hdhd3 Kidins220 Anapc7 Naa12 Nsun2 Tmem170a Kdm2a Trappc12 Dhx37 Ndufb7 Adamtsl2 U2surp Arpc3 Pgm2l1 Cgnl1 Rpgr Nat9 Gabarapl2 Acsl1 Cdkal1 Supv3l1 Bckdhb Hao2
Mocos Cog7 Snx8 Nit2 Psmb6 Zcrb1 LOC500712 Slc46a3 Trmt1l Rarres2 Trpc1 Papln Prpf6 Cdr2 Hsf2bp Slc39a4 Diablo Cox7a2 Washc4 Lrrc20 Fbxo22 Fbxl3 Retreg2 Arl6ip5 Cimip5
Vps9d1 Zfp949 Taf7 Smad2 Rps6ka5 Mrps34 Atf2 Ipo5 Rarg Eif1ad Ttc27 Sec24b Cdc14b Sap30l Brd9 Trim13 Gk Prrc1 Notch3 Slc35a2 Bicd2 Mccc2 Osmr Vars1 Ccdc150
Fam91a1 Tmem109 Lrp3 Lss Tcp11l1 Usp38 Ajm1 Ppp1r15b Rmdn3 Tubgcp4 Zfp11 Klhdc3 Nhlrc2 Ilkap Gtf2e2 Ift74 Incenp RT1-A2 Fam162a Phf20l1 Slc12a8 Mat2a Sbsn Snx17 Tmem252
Phlda3 Ptpdc1 Gde1 Timm8b Zc3hc1 Map3k3 Gpr137 Eif4g2 Spa17 Lgi4 Lats1 Mpzl1 Arhgap21 Cd200l1 Ncapd2 Rsrc2 Zbtb17 Zfp354a Nkap Nell2 Plod3 Gramd1c Psmc2 Aida Galt
Casp8ap2 Braf Kif20a Itpkc Mug1 Fads1 Peli2 Abhd15 Rasip1 Atp23 Dnttip1 Gtf2h5 Rai1 C1rl Nxph4 Pla2g12a Svbp Ift57 Inpp5a Kif4a Hist1h2bq Mmab Uso1 Atrn Glg1
Mia3 Snapc3 Tpst1 Med17 Cog6 Tst Ppp1r2l1 C19h1orf198 Gpn1 Med19 Pigu Grhpr Shcbp1 Slc25a11 Rarres1 Ephx2 Arf2 Nudt2 Chmp1a Mphosph6 Cyp26b1 Hnf1b Tbp Thumpd2 Dll4
Pdk4 Phc3 Lig3 Gsdme Adar Nfia Dyrk1b Plekhg2 Ell Naglt1 Scp2 Atad2b Pgrmc1 Fcrl1 Fam81a Pbx4 Lyrm1 Rab30 Chd8 Trir Elp3 Cxcl10 Ecsit Esrp2 Mtmr14
Cdkn1b Dync1li2 Slc7a1 Tecpr1 Tbc1d9b Cox7b Phlpp2 Atp5if1 Terf1 Sec31a Ift54 Slc66a1 Cdan1 Cnbp Dusp18 Ldha Cpq Pak1 Unc93b1 Nadk2 Scaf8 Ddx25 Gys1 Lbhd2 Stag2
Dcaf17 Dsg2 Pmpcb Fam110c Cenpf Mafb Mef2d Rps2 Nicn1 Rgmb Tmem127 Fis1 Sel1l Sh3kbp1 Dnaaf9 Ctsf Tmem63b Leprot Ttc7a Psmc6 Tet3 Nmt2 Serpinh1 Cdkn2b Mtfr2
